GO term: cellular response to norepinephrine stimulus
Species: Sus scrofa
Database: Gene Ontology annotations
Description: Any process that results in a change in state or activity of a cell (in terms of movement, secretion, enzyme production, gene expression, etc.) as a result of a norepinephrine stimulus. Norepinephrine is a catecholamine that has the formula C8H11NO3; it acts as a hormone, and as a neurotransmitter in most of the sympathetic nervous system.
Identifier: GO:0071874
Synonyms: cellular response to noradrenaline stimulus
Parent terms: is a cellular response to catecholamine stimulus; is a response to norepinephrine
Aspect: biological process
Evidence codes: IEA electronic annotation

Genes annotated directly (1):
- APLP1 (amyloid beta precursor like protein 1): involved in, IEA
